Organism: Mus musculus
Source: Gene Ontology annotations
Aspect: molecular function
Further genes annotated only to more specific terms: 394
Evidence codes: IBA biological aspect of ancestor; IEA electronic annotation; IMP mutant phenotype; ISO sequence orthology; ISS sequence or structural similarity

Genes annotated directly (3):
- Zzef1 (zinc finger, ZZ-type with EF hand domain 1): enables, IMP (has input Ptpn4) PMID:33158444
- Trim13 (tripartite motif-containing 13): enables, ISS; IEA; ISO
- Pml (promyelocytic leukemia): enables, IBA

GO term: ubiquitin-like protein ligase activity
Catalysis of the transfer of a ubiquitin-like protein (ULP) to a substrate protein via the reaction X-ULP + S = X + S-ULP, where X is either an E2 or E3 enzyme, the X-ULP linkage is a thioester bond, and the S-ULP linkage is an isopeptide bond between the C-terminal glycine of ULP and the epsilon-amino group of lysine residues in the substrate.
Identifier: GO:0061659
Synonyms: small conjugating protein ligase activity
Parent terms: is a ubiquitin-like protein transferase activity
Child terms with annotated genes: Atg8-family ligase activity (3); ubiquitin protein ligase activity (383); ISG15 ligase activity (1); NEDD8 ligase activity (4); SUMO ligase activity (14); UFM1 ligase activity (1)
